Striatonigral Degeneration, Childhood-Onset
Rattus norvegicus, Rat Genome Database disease ontology annotations

Identifier: DOID:9000686
Synonyms: Lenk-Ploski syndrome; SNDC; VAC14-related condition
Parent terms: is a striatonigral degeneration
Evidence codes: ISO sequence orthology

Genes annotated directly (1):
- Vac14 (VAC14 component of PIKFYVE complex): ISO from OMIM; ISO from ClinVar PMID:17576681
